Disease: Oligoarticular juvenile idiopathic arthritis
Species: Homo sapiens
Database: Orphanet rare diseases and associated genes
Description: A rare inflammatory rheumatic disease characterized by juvenile onset arthritis that affects fewer than 5 joints during the first 6 months after disease onset.
Identifier: ORPHA:85410
Parent terms: is a Juvenile idiopathic arthritis; is a Systemic diseases with anterior uveitis

Associated genes (7):
- ANKRD55 (ankyrin repeat domain 55): major susceptibility factor, (not yet assessed) PMID:23603761
- CD247 (CD247 molecule): major susceptibility factor, PMID:22294642
- IL2RA (interleukin 2 receptor subunit alpha): major susceptibility factor, PMID:22294642
- IL2RB (interleukin 2 receptor subunit beta): major susceptibility factor, (not yet assessed) PMID:23603761
- PTPN2 (protein tyrosine phosphatase non-receptor type 2): major susceptibility factor, PMID:22294642
- PTPN22 (protein tyrosine phosphatase non-receptor type 22): major susceptibility factor, PMID:23603761
- STAT4 (signal transducer and activator of transcription 4): major susceptibility factor, PMID:23603761
